GO term: adherens junction assembly
Species: Sus scrofa
Database: Gene Ontology annotations
Description: The aggregation, arrangement and bonding together of a set of components to form an adherens junction. An adherens junction is a cell-cell junction composed of the epithelial cadherin-catenin complex at which the cytoplasmic face of the plasma membrane is attached to actin filaments.
Identifier: GO:0034333
Synonyms: adherens junction formation
Parent terms: is a cell-cell junction assembly; is a adherens junction organization
Aspect: biological process
Evidence codes: IBA biological aspect of ancestor; IEA electronic annotation

Genes annotated directly (1):
- TBCD (tubulin folding cofactor D): involved in, IBA

Genes annotated directly: involved in, IEA (9):
- VCL (vinculin)
- DSG3 (desmoglein 3)
- SMAD7 (SMAD family member 7)
- JAM3 (junctional adhesion molecule 3)
- ACTB (actin beta)
- RAMP2 (receptor activity modifying protein 2)
- PAK2 (p21 (RAC1) activated kinase 2)
- HIPK1 (homeodomain interacting protein kinase 1)
- CTNNB1 (catenin beta 1)
